killing of cells of another organism (GO:0031640)
Homo sapiens, miEAA, GO Annotations indirect mature

microRNAs (403):
hsa-miR-4267, hsa-miR-5582-3p, hsa-miR-4537, hsa-miR-1228-3p, hsa-miR-302c-3p, hsa-miR-3689d, hsa-miR-96-5p, hsa-miR-1915-3p, hsa-miR-4757-5p, hsa-miR-548h-5p, hsa-miR-578, hsa-miR-548d-3p, hsa-miR-125a-3p, hsa-miR-873-3p, hsa-miR-4726-3p, hsa-miR-140-3p, hsa-miR-548ah-3p, hsa-miR-1184, hsa-miR-33b-5p, hsa-miR-6747-3p, hsa-miR-1827, hsa-miR-4728-3p, hsa-miR-31-5p, hsa-miR-302a-3p, hsa-miR-7856-5p,
hsa-miR-4487, hsa-miR-33a-5p, hsa-miR-34a-5p, hsa-miR-6893-5p, hsa-miR-6867-5p, hsa-miR-6511b-5p, hsa-miR-103a-2-5p, hsa-miR-6833-3p, hsa-miR-17-3p, hsa-miR-7-2-3p, hsa-miR-7703, hsa-miR-5586-5p, hsa-miR-558, hsa-miR-548ak, hsa-miR-6738-3p, hsa-miR-6895-3p, hsa-miR-1286, hsa-miR-6736-3p, hsa-let-7a-5p, hsa-miR-548aq-5p, hsa-miR-6815-5p, hsa-miR-4300, hsa-miR-548au-5p, hsa-miR-3160-5p, hsa-miR-23b-3p,
hsa-miR-5000-3p, hsa-miR-373-5p, hsa-miR-24-3p, hsa-miR-1323, hsa-miR-4530, hsa-miR-26b-5p, hsa-miR-7110-3p, hsa-miR-5703, hsa-miR-93-5p, hsa-miR-4486, hsa-miR-4516, hsa-miR-920, hsa-let-7i-5p, hsa-miR-520h, hsa-miR-6837-3p, hsa-miR-4477b, hsa-miR-4708-5p, hsa-miR-16-5p, hsa-miR-106a-3p, hsa-miR-5587-5p, hsa-miR-940, hsa-miR-106b-5p, hsa-miR-3665, hsa-miR-6890-3p, hsa-miR-874-5p,
hsa-miR-548ar-5p, hsa-miR-636, hsa-miR-1180-3p, hsa-miR-3613-3p, hsa-miR-4743-3p, hsa-miR-1292-5p, hsa-miR-6754-3p, hsa-miR-6715b-3p, hsa-miR-6852-5p, hsa-miR-4458, hsa-miR-17-5p, hsa-miR-3158-5p, hsa-miR-607, hsa-miR-3713, hsa-miR-501-5p, hsa-miR-7-5p, hsa-miR-6728-3p, hsa-miR-6789-3p, hsa-miR-7-1-3p, hsa-miR-519d-3p, hsa-miR-6512-3p, hsa-miR-153-5p, hsa-miR-6742-3p, hsa-miR-143-3p, hsa-miR-4742-5p,
hsa-miR-6783-3p, hsa-miR-214-3p, hsa-miR-4731-5p, hsa-miR-3978, hsa-miR-557, hsa-miR-4252, hsa-miR-208b-5p, hsa-miR-6806-5p, hsa-miR-6744-3p, hsa-miR-1205, hsa-miR-150-5p, hsa-miR-3163, hsa-miR-548ac, hsa-miR-3160-3p, hsa-miR-548as-3p, hsa-miR-4768-5p, hsa-miR-193b-5p, hsa-miR-6808-5p, hsa-miR-25-3p, hsa-miR-4695-3p, hsa-miR-4464, hsa-miR-6764-5p, hsa-miR-498-5p, hsa-miR-548j-5p, hsa-miR-3135b,
hsa-miR-548aj-3p, hsa-miR-3119, hsa-miR-548ad-5p, hsa-miR-548ay-5p, hsa-miR-4441, hsa-miR-4436a, hsa-miR-1227-3p, hsa-miR-1247-3p, hsa-miR-504-3p, hsa-miR-20a-3p, hsa-miR-5193, hsa-miR-412-3p, hsa-miR-544a, hsa-let-7b-5p, hsa-miR-548g-3p, hsa-miR-4755-3p, hsa-miR-562, hsa-miR-202-3p, hsa-miR-340-5p, hsa-miR-302e, hsa-miR-4678, hsa-miR-559, hsa-miR-6778-3p, hsa-miR-106a-5p, hsa-miR-130b-3p,
hsa-miR-1284, hsa-miR-331-5p, hsa-miR-6799-5p, hsa-miR-936, hsa-miR-6727-3p, hsa-miR-660-3p, hsa-miR-3125, hsa-miR-548c-3p, hsa-miR-548ay-3p, hsa-miR-4457, hsa-miR-3688-3p, hsa-miR-106b-3p, hsa-miR-450b-5p, hsa-miR-548j-3p, hsa-miR-6885-3p, hsa-miR-548ar-3p, hsa-miR-6859-5p, hsa-miR-656-5p, hsa-let-7c-5p, hsa-miR-520b-3p, hsa-miR-149-5p, hsa-miR-526b-3p, hsa-miR-129-5p, hsa-miR-584-5p, hsa-miR-548a-3p,
hsa-miR-3191-5p, hsa-miR-4667-3p, hsa-miR-10a-5p, hsa-miR-766-3p, hsa-miR-548o-3p, hsa-miR-520e-3p, hsa-miR-2682-5p, hsa-miR-5695, hsa-miR-205-3p, hsa-miR-1910-3p, hsa-miR-373-3p, hsa-miR-548i, hsa-miR-124-3p, hsa-miR-6849-3p, hsa-miR-371b-5p, hsa-miR-5197-3p, hsa-miR-342-3p, hsa-miR-6851-5p, hsa-miR-6817-3p, hsa-let-7d-5p, hsa-miR-455-3p, hsa-miR-548o-5p, hsa-miR-4477a, hsa-miR-4514, hsa-miR-212-5p,
hsa-miR-1261, hsa-miR-5697, hsa-miR-6878-3p, hsa-let-7g-5p, hsa-miR-1304-3p, hsa-miR-548am-5p, hsa-miR-1266-3p, hsa-miR-4772-3p, hsa-miR-548aq-3p, hsa-miR-939-3p, hsa-miR-92a-3p, hsa-miR-592, hsa-miR-30b-5p, hsa-miR-877-3p, hsa-miR-4430, hsa-miR-548bb-5p, hsa-miR-548as-5p, hsa-miR-548ae-5p, hsa-miR-449c-5p, hsa-miR-3973, hsa-miR-342-5p, hsa-miR-6134, hsa-miR-648, hsa-miR-6845-3p, hsa-miR-454-3p,
hsa-miR-361-5p, hsa-miR-338-3p, hsa-miR-6729-5p, hsa-miR-548e-3p, hsa-miR-548a-5p, hsa-miR-34b-5p, hsa-miR-2115-3p, hsa-miR-548b-5p, hsa-miR-20a-5p, hsa-miR-122-5p, hsa-miR-1264, hsa-miR-372-5p, hsa-miR-6827-5p, hsa-miR-15a-5p, hsa-miR-6715b-5p, hsa-miR-371a-5p, hsa-miR-3664-5p, hsa-miR-3922-3p, hsa-miR-6740-3p, hsa-miR-4761-5p, hsa-miR-3184-3p, hsa-miR-4692, hsa-miR-4284, hsa-miR-652-3p, hsa-miR-2113,
hsa-miR-505-5p, hsa-miR-6090, hsa-miR-4529-5p, hsa-miR-3202, hsa-miR-23a-3p, hsa-miR-211-3p, hsa-miR-6865-5p, hsa-miR-218-5p, hsa-miR-4295, hsa-miR-1976, hsa-miR-30c-5p, hsa-miR-758-5p, hsa-miR-10b-5p, hsa-miR-3680-3p, hsa-miR-548ap-3p, hsa-miR-5589-5p, hsa-miR-615-3p, hsa-miR-587, hsa-miR-5004-5p, hsa-miR-6880-5p, hsa-miR-3666, hsa-miR-208a-5p, hsa-miR-5591-5p, hsa-miR-548t-3p, hsa-miR-6847-5p,
hsa-miR-3916, hsa-miR-520a-3p, hsa-miR-661, hsa-miR-1470, hsa-miR-6840-3p, hsa-miR-4778-5p, hsa-miR-548z, hsa-miR-548bb-3p, hsa-miR-302b-3p, hsa-miR-3187-3p, hsa-miR-548at-5p, hsa-miR-512-3p, hsa-miR-5693, hsa-miR-1281, hsa-miR-3192-5p, hsa-miR-6511a-5p, hsa-miR-548w, hsa-miR-548az-3p, hsa-miR-6516-5p, hsa-miR-4500, hsa-miR-6499-3p, hsa-miR-616-5p, hsa-miR-4722-3p, hsa-miR-6878-5p, hsa-miR-98-5p,
hsa-miR-520g-3p, hsa-miR-142-3p, hsa-miR-130a-3p, hsa-miR-301b-3p, hsa-miR-508-5p, hsa-miR-335-5p, hsa-miR-6809-3p, hsa-miR-302d-3p, hsa-miR-6088, hsa-miR-4748, hsa-miR-423-5p, hsa-miR-3176, hsa-miR-597-5p, hsa-miR-331-3p, hsa-miR-548ae-3p, hsa-miR-942-5p, hsa-miR-4312, hsa-miR-6721-5p, hsa-miR-3166, hsa-miR-20b-5p, hsa-miR-3935, hsa-let-7f-5p, hsa-miR-320a-3p, hsa-miR-5010-3p, hsa-miR-548at-3p,
hsa-miR-550b-2-5p, hsa-miR-577, hsa-miR-6720-5p, hsa-miR-599, hsa-miR-7847-3p, hsa-miR-644a, hsa-miR-890, hsa-miR-627-3p, hsa-miR-6086, hsa-miR-548d-5p, hsa-miR-507, hsa-miR-4480, hsa-miR-146b-5p, hsa-miR-138-5p, hsa-miR-504-5p, hsa-miR-484, hsa-miR-657, hsa-miR-4257, hsa-miR-3140-3p, hsa-miR-296-3p, hsa-miR-4435, hsa-miR-5681a, hsa-miR-29b-2-5p, hsa-miR-4279, hsa-miR-1229-3p,
hsa-miR-346, hsa-miR-548aa, hsa-miR-6811-5p, hsa-miR-320b, hsa-miR-4269, hsa-miR-4270, hsa-miR-186-5p, hsa-miR-1253, hsa-miR-548h-3p, hsa-miR-6787-3p, hsa-miR-548y, hsa-miR-548c-5p, hsa-miR-548n, hsa-miR-548f-3p, hsa-miR-19b-1-5p, hsa-miR-3190-5p, hsa-miR-324-3p, hsa-miR-520c-3p, hsa-let-7e-5p, hsa-miR-4304, hsa-miR-6873-3p, hsa-miR-4649-5p, hsa-miR-3161, hsa-miR-146a-5p, hsa-miR-548am-3p,
hsa-miR-548ab, hsa-miR-186-3p, hsa-miR-520d-3p, hsa-miR-372-3p, hsa-miR-4778-3p, hsa-miR-424-5p, hsa-miR-3691-3p, hsa-miR-4434, hsa-miR-19b-2-5p, hsa-miR-769-3p, hsa-miR-3652, hsa-miR-605-3p, hsa-miR-6760-5p, hsa-miR-4668-5p, hsa-miR-548x-3p, hsa-miR-1343-3p, hsa-miR-29c-3p, hsa-miR-4770, hsa-miR-6726-5p, hsa-miR-218-2-3p, hsa-miR-301a-3p, hsa-miR-122b-5p, hsa-miR-5186, hsa-miR-6873-5p, hsa-miR-6754-5p,
hsa-miR-4793-3p, hsa-miR-548ap-5p, hsa-miR-377-5p
